Gene list: chek2
Species: Homo sapiens
Database: Harmonizome dataset GeneRIF Biological Term Annotations
Description: checkpoint kinase 2. In response to DNA damage and replication blocks, cell cycle progression is halted through the control of critical cell cycle regulators. The protein encoded by this gene is a cell cycle checkpoint regulator and putative tumor suppressor. It contains a forkhead-associated protein interaction domain essential for activation in response to DNA damage and is rapidly phosphorylated in response to replication blocks and DNA damage. When activated, the encoded protein is known to inhibit CDC25C phosphatase, preventing entry into mitosis, and has been shown to stabilize the tumor suppressor protein p53, leading to cell cycle arrest in G1. In addition, this protein interacts with and phosphorylates BRCA1, allowing BRCA1 to restore survival after DNA damage. Mutations in this gene have been linked with Li-Fraumeni syndrome, a highly penetrant familial cancer phenotype usually associated with inherited mutations in TP53. Also, mutations in this gene are thought to confer a predisposition to sarcomas, breast cancer, and brain tumors. This nuclear protein is a member of the CDS1 subfamily of serine/threonine protein kinases. Several transcript variants encoding different isoforms have been found for this gene. [provided by RefSeq, Apr 2012] (NCBI Entrez Gene Database, 11200)
Set type: biological term
Association: gene-biological term associations from literature-supported statements describing functions of genes
Measurement: association by literature curation

Genes (17):
- ATM (ATM serine/threonine kinase)
- BRCA1 (BRCA1 DNA repair associated)
- BRCA2 (BRCA2 DNA repair associated)
- BRIP1 (BRCA1 interacting DNA helicase 1)
- CDKN1A (cyclin dependent kinase inhibitor 1A)
- CHEK2 (checkpoint kinase 2)
- ERCC1 (ERCC excision repair 1, endonuclease non-catalytic subunit)
- ESR1 (estrogen receptor 1)
- EWSR1 (EWS RNA binding protein 1)
- FGFR3 (fibroblast growth factor receptor 3)
- GSTP1 (glutathione S-transferase pi 1)
- NF2 (NF2, moesin-ezrin-radixin like (MERLIN) tumor suppressor)
- PALB2 (partner and localizer of BRCA2)
- PPP2R2A (protein phosphatase 2 regulatory subunit Balpha)
- SET (SET nuclear proto-oncogene)
- STK11 (serine/threonine kinase 11)
- TP53 (tumor protein p53)
